snRNA processing
Xenopus laevis, Gene Ontology annotations

Any process involved in the conversion of a primary small nuclear RNA (snRNA) transcript into a mature snRNA molecule. The primary function of snRNAs is processing pre-messenger RNA in the nucleus. They have also been shown to aid in the regulation of transcription factors (7SK RNA) or RNA polymerase II (B2 RNA), and maintaining the telomeres.

Identifier: GO:0016180
Synonyms: snRNA maturation; snRNA production
Parent terms: is a RNA processing; is a snRNA metabolic process
Child terms with annotated genes: snRNA 3'-end processing (4); snRNA modification (3)
Aspect: biological process
Evidence codes: IEA electronic annotation

Genes annotated directly: acts upstream of or within, IEA (9):
ints6l.L, ints6.S, ints12.S, ints12.L, ints10.L, ints7.S, ints2.S, ints9.S, ints6.L

Further genes annotated to more specific terms (6):
ints1.L, ints8.S, mettl16.L, nhp2.L, nhp2.S, usb1.L
